Organism: Rattus norvegicus
Source: Gene Ontology annotations
Aspect: molecular function
Evidence codes: IBA biological aspect of ancestor; IDA direct assay; IEA electronic annotation; ISO sequence orthology

Genes annotated directly (1):
- Cad: enables, IDA PMID:1148171; IEA; IBA; ISO

GO term: dihydroorotase activity
Catalysis of the reaction: (S)-dihydroorotate + H2O = N-carbamoyl-L-aspartate + H+.
Identifier: GO:0004151
Parent terms: is a hydrolase activity, acting on carbon-nitrogen (but not peptide) bonds, in cyclic amides
